Organism: Homo sapiens
Source: Enrichr library BioPlex 2017
Set type: proteins that physically interact with the named protein or belong to its complex
Resource: http://bioplex.hms.harvard.edu/

Genes (13):
PRG3, PLAUR, TAFAZZIN, LYZL2, SCGB1D4, SUSD4, INSL5, GGH, SCGB1D1, CALR3, DNASE2B, FOXRED2, OS9

Gene set: TXNDC16
